# scleral disease

Organism: Drosophila melanogaster
Source: Alliance of Genome Resources disease annotations
Evidence codes: IEA electronic annotation

An eye disease that affects the sclera, which is the white fibrous outer layer of the eyeball.

Associated genes (1):
- Csl4 (Csl4): implicated via orthology, IEA based on CSL4 (Sce)

Identifier: DOID:11343
Synonyms: sclera disease; sclera diseases; scleral diseases
Parent terms: is a eye disease
